Familial isolated dilated cardiomyopathy ORPHA:154
Homo sapiens, Enrichr library Orphanet Augmented 2021

Set type: genes associated with a disease
Resource: http://www.orphadata.org/

Genes (135):
- NMRK2 (nicotinamide riboside kinase 2)
- PDLIM5 (PDZ and LIM domain 5)
- PSEN1 (presenilin 1)
- PPP1R3C (protein phosphatase 1 regulatory subunit 3C)
- HSPB2 (heat shock protein family B (small) member 2)
- UACA (uveal autoantigen with coiled-coil domains and ankyrin repeats)
- RBM24 (RNA binding motif protein 24)
- PRSS44P (serine protease 44, pseudogene)
- TAF1A (TATA-box binding protein associated factor, RNA polymerase I subunit A)
- LAMB2 (laminin subunit beta 2)
- NEBL (nebulette)
- NEXN (nexilin F-actin binding protein)
- MYL7 (myosin light chain 7)
- PSEN2 (presenilin 2)
- XIRP1 (xin actin binding repeat containing 1)
- KLHL31 (kelch like family member 31)
- ABCC9 (ATP binding cassette subfamily C member 9)
- CHST3 (carbohydrate sulfotransferase 3)
- HSPB8 (heat shock protein family B (small) member 8)
- PRSS42P (serine protease 42, pseudogene)
- TRIM54 (tripartite motif containing 54)
- SMCO1 (single-pass membrane protein with coiled-coil domains 1)
- SYPL2 (synaptophysin like 2)
- OBSL1 (obscurin like cytoskeletal adaptor 1)
- PRDM16 (PR/SET domain 16)
- C10orf71 (chromosome 10 open reading frame 71)
- TJP1 (tight junction protein 1)
- HSPB7 (heat shock protein family B (small) member 7)
- MPDZ (multiple PDZ domain crumbs cell polarity complex component)
- SGCG (sarcoglycan gamma)
- TACC2 (transforming acidic coiled-coil containing protein 2)
- SDHA (succinate dehydrogenase complex flavoprotein subunit A)
- SGCD (sarcoglycan delta)
- TRIM55 (tripartite motif containing 55)
- MYBPC3 (myosin binding protein C3)
- FHOD3 (formin homology 2 domain containing 3)
- ACTA1 (actin alpha 1, skeletal muscle)
- SGCA (sarcoglycan alpha)
- ACTC1 (actin alpha cardiac muscle 1)
- HAND2 (heart and neural crest derivatives expressed 2)
- PFKM (phosphofructokinase, muscle)
- FHL2 (four and a half LIM domains 2)
- TNNT2 (troponin T2, cardiac type)
- BAG3 (BAG cochaperone 3)
- EDNRA (endothelin receptor type A)
- PPP2R3A (protein phosphatase 2 regulatory subunit B''alpha)
- MYL2 (myosin light chain 2)
- DHRS7C (dehydrogenase/reductase 7C)
- MYOCD (myocardin)
- PRKAA2 (protein kinase AMP-activated catalytic subunit alpha 2)
- POPDC1 (popeye domain cAMP effector 1)
- TMPO (thymopoietin)
- PTPN21 (protein tyrosine phosphatase non-receptor type 21)
- LMOD1 (leiomodin 1)
- TPM2 (tropomyosin 2)
- LDB3 (LIM domain binding 3)
- POPDC3 (popeye domain cAMP effector 3)
- PLN (phospholamban)
- GATAD1 (GATA zinc finger domain containing 1)
- ADPRHL1 (ADP-ribosylhydrolase like 1)
- TRDN (triadin)
- KLHL40 (kelch like family member 40)
- TMEM47 (transmembrane protein 47)
- SCN5A (sodium voltage-gated channel alpha subunit 5)
- MYH7 (myosin heavy chain 7)
- SMYD1 (SET and MYND domain containing 1)
- FKTN (fukutin)
- FLNC (filamin C)
- CFL2 (cofilin 2)
- KLHL41 (kelch like family member 41)
- SRL (sarcalumenin)
- TTN (titin)
- ACTN2 (actinin alpha 2)
- MYL3 (myosin light chain 3)
- TNNC1 (troponin C1, slow skeletal and cardiac type)
- SLN (sarcolipin)
- PPP1R3A (protein phosphatase 1 regulatory subunit 3A)
- PDLIM3 (PDZ and LIM domain 3)
- TXNRD2 (thioredoxin reductase 2)
- CKM (creatine kinase, M-type)
- HSPB3 (heat shock protein family B (small) member 3)
- SPEG (striated muscle enriched protein kinase)
- DES (desmin)
- SMPX (small muscle protein X-linked)
- COX6A2 (cytochrome c oxidase subunit 6A2)
- MYH6 (myosin heavy chain 6)
- CAVIN4 (caveolae associated protein 4)
- NES (nestin)
- ASB10 (ankyrin repeat and SOCS box containing 10)
- ASB5 (ankyrin repeat and SOCS box containing 5)
- ANTXR1 (ANTXR cell adhesion molecule 1)
- STYXL2 (serine/threonine/tyrosine interacting like 2)
- CACNA2D1 (calcium voltage-gated channel auxiliary subunit alpha2delta 1)
- MYPN (myopalladin)
- COL4A2 (collagen type IV alpha 2 chain)
- CAP2 (cyclase associated actin cytoskeleton regulatory protein 2)
- DMD (dystrophin)
- LMCD1 (LIM and cysteine rich domains 1)
- LAMB1 (laminin subunit beta 1)
- HRC (histidine rich calcium binding protein)
- FERMT2 (FERM domain containing kindlin 2)
- FZD4 (frizzled class receptor 4)
- LAMA4 (laminin subunit alpha 4)
- PKDCC (protein kinase domain containing, cytoplasmic)
- CSRP3 (cysteine and glycine rich protein 3)
- CRYAB (crystallin alpha B)
- KLHL38 (kelch like family member 38)
- CAV3 (caveolin 3)
- ANKRD1 (ankyrin repeat domain 1)
- VCL (vinculin)
- RAF1 (Raf-1 proto-oncogene, serine/threonine kinase)
- NRAP (nebulin related anchoring protein)
- PALLD (palladin, cytoskeletal associated protein)
- JPH2 (junctophilin 2)
- CMYA5 (cardiomyopathy associated 5)
- DOLK (dolichol kinase)
- DSG2 (desmoglein 2)
- MAP4 (microtubule associated protein 4)
- TAFAZZIN (tafazzin, phospholipid-lysophospholipid transacylase)
- TCAP (titin-cap)
- PHLDB1 (pleckstrin homology like domain family B member 1)
- PPCS (phosphopantothenoylcysteine synthetase)
- FABP3 (fatty acid binding protein 3)
- TPM1 (tropomyosin 1)
- CASQ2 (calsequestrin 2)
- TRIM63 (tripartite motif containing 63)
- TNNI3 (troponin I3, cardiac type)
- MYOZ2 (myozenin 2)
- COL4A1 (collagen type IV alpha 1 chain)
- CKMT2 (creatine kinase, mitochondrial 2)
- LMOD2 (leiomodin 2)
- TEAD1 (TEA domain transcription factor 1)
- KANK2 (KN motif and ankyrin repeat domains 2)
- RBM20 (RNA binding motif protein 20)
- RPL7P3 (ribosomal protein L7 pseudogene 3)
